# Sensory ataxic neuropathy-dysarthria-ophthalmoparesis syndrome

Organism: Homo sapiens
Source: Orphanet rare diseases and associated genes

A rare mitochondrial disease characterized by adult onset of the triad of sensory ataxic neuropathy, dysarthria, and ophthalmoparesis. Additional signs and symptoms are highly variable and include myopathy, seizures, and hearing loss, among others. Brain imaging may show cerebellar white matter abnormalities and/or bilateral thalamic lesions.

Associated genes (2):
- POLG (DNA polymerase gamma, catalytic subunit): disease-causing germline mutation(s), PMID:12565911 PMID:16919951
- TWNK (twinkle mtDNA helicase): candidate gene tested, (not yet assessed) PMID:15668446

Identifier: ORPHA:70595
Parent terms: is a Ataxia neuropathy spectrum; is a Neurometabolic disease; is a Mitochondrial disease with peripheral neuropathy; is a Mitochondrial myopathy; is a Mitochondrial disease with epilepsy
